Organism: Homo sapiens
Source: Harmonizome dataset CM4AI U2OS Cell Map Protein Localization Assemblies
Set type: biological term
Association: protein-biological term associations from integrated AP-MS interactions and IF imaging
Measurement: association by data aggregation

Genes (499):
TBC1D2B, CCDC106, PDCD5, TBC1D2, RNF167, ZNF785, TBCC, MARS1, COL8A1, TOLLIP, LAPTM4A, IL31RA, CDKN3, LARP1B, MRAS, YJU2B, TSC22D2, CTTNBP2, PIM3, VARS1, DCTN2, G3BP1, BAG3, SH2D4A, BTF3L4,
PDPK1, PRRC2A, BMPR1A, PPP3R1, ZC4H2, RPAP2, HUWE1, SPDL1, PFDN2, IKBKG, DOK1, ALAD, RNF146, OPTN, CLTA, ADCY9, AAK1, MB21D2, CEP57, UNC45B, SNUPN, DAPK3, ZNF83, CCNB1, NFU1,
RPL30, KIAA0753, FMR1, PUM2, RPS24, NCAPH, DCTN6, CREB3L4, TSEN2, MAPK1, PPP1R13L, MYO9B, DNAJC7, PER3, STAT2, HSP90AA1, RABGAP1, EIF3G, EIF3I, MAP2K2, CAPN2, RIC8B, CADPS, RAP1GDS1, TSR3,
PEA15, GID4, DPP9, USP51, NQO2, CORO2A, CCT4, SDCBP, ZNF213, UPF2, WDR83, TRAPPC3, EIF3J, NCKAP1, SH3KBP1, PARP14, WIPF1, DYNLL1, PFDN5, NUDC, ATXN2L, LAYN, FMNL1, QTRT2, PDCL,
MAP7, CHORDC1, TP53RK, YPEL5, CACYBP, TARS3, LRRC73, SYTL4, CBL, RPP14, CAMKK1, CAMK2D, HSPH1, MTR, PLEKHA4, SMAP1, PPP2R2C, IRF9, DHDDS, UBAP2, PDCL3, ATXN7L1, SH3BP1, MAP3K7, RPS2,
ATXN2, VBP1, GNA12, SSRP1, RPL28, CD2AP, SCRN1, SEPTIN6, CAMSAP2, VCP, PFKP, MORC2, TTC31, ARHGAP17, GIT2, LDHA, AIRIM, TRMT61B, EIF4A1, MAGED4, KANSL1L, DOCK5, CCHCR1, PSMC3, RO60,
SOWAHC, GET4, PNMA1, PEX5, ABCE1, PPP2R3C, MAP3K5, EPN1, RPL10L, SNAP29, RBMS3, MARK4, ZNF622, SPAG1, EIF4G3, AFG2A, PTGES3, RIPK2, REXO2, LDAF1, METAP1, HOMER3, CUEDC1, DIXDC1, TXLNA,
RAPGEF6, EIF2S2, FXR2, PSMD9, IFT81, WDTC1, OXSR1, PPP6R2, MOV10, STAT1, THUMPD3, ZNF114, STRN4, PRPSAP2, DCPH1, CCDC9, SNX11, NOB1, NME1, NAA25, RAB15, SKA3, KCTD21, CIAO3, ZER1,
STK24, ITPA, BBC3, SKP1, MAPK11, SHB, LRRC4C, NUDT3, DNAAF19, CNOT6L, TXLNG, IMPDH1, DSN1, ZNF598, CFAP141, METTL13, ARPC5, KLHL13, RBMS1, ARHGEF18, CLTC, HSPA4, RELCH, USP25, BBS4,
PPOX, RNASEH1, TAX1BP1, ARL4C, NRBP2, SNX9, MARCHF7, MBIP, CLSTN1, OCRL, CCT2, SPAG5, PPP1CC, RNF25, PLCB2, S100A4, PPP2R1A, FSD2, DAAM1, PYCR3, UBE2D3, USP15, NLRP2, EPS8L1, ARAP1,
AHCYL1, NME2, FBXO10, MAP4K5, PSMF1, TNIP2, FYN, CAPZA2, SLC12A6, NECAP2, IQSEC2, EIF2AK4, EDRF1, FAM43B, GNE, RPL35, EHBP1, EIF3H, CCT7, DBNL, USP32, DIAPH1, WBP2, TANK, HRAS,
CCDC6, NTPCR, RIOK1, EEF1A2, HBS1L, KPNA5, ARHGEF5, KLHDC8B, RRAS, TDRKH, ACVR1B, SPC25, TBC1D5, BUB1B, ARPC1B, AHCYL2, CDK3, WDR26, PIH1D1, UMPS, FBXW9, RNF31, ZNRD2, CSNK1A1, FTSJ1,
SYNPO, GIGYF2, TRPC4AP, MYO5A, CCT3, PPP4R4, PFDN1, TRIM11, RIC8A, AP3D1, RNF166, WWP1, LRRC45, ELP2, ACTR6, CCZ1B, SH3PXD2B, ETV6, RRM2, STMN1, SMAD4, PCDHA12, SAMD1, ANKRD27, EFCAB7,
ZNF800, LAMTOR5, ARMC6, LSM12, SLC12A7, CDC37, TAOK2, EIF3B, SYCE1, SDSL, KDELR2, TXNDC9, DYNC1LI1, EIF4G2, ARPC1A, HSPBP1, NAA10, STXBP4, HSP90AB1, FNTA, MRTFA, EPRS1, PRKAR1A, SACK1H, GAREM2,
PSMD5, HSPB1, EIF3D, MON1B, TUSC2, NAA30, TSC22D4, CAP1, TRMT2A, INPP5A, RUVBL2, QARS1, PRKAB1, TUBG2, ELP3, GSDME, GAS6, UBL4A, TACC3, GDI2, LRIG3, AMPD2, NEDD4, MIS18BP1, SAPCD2,
TLN1, DOK4, CLTCL1, CNOT1, FARP1, TRIM39, EIF3M, TSPYL6, MIOS, PPFIA1, ARHGEF10L, FLII, MMAB, DPP8, NUDT19, PDZRN3, HDDC3, URGCP, G3BP2, LRRC46, LAMTOR2, NEMF, AURKAIP1, PDGFD, FBXO45,
AMPH, CRYGS, OSTF1, RABGEF1, CNOT2, RIOK3, RABEP2, KPNA6, OTUD4, GCSH, PPP2R1B, TMPRSS4, EPS15, MLLT10, IKBKE, AAR2, TMOD3, DNAJB4, IRS1, RPS6KB2, CYTH3, DNAJC2, ANKRD13D, RNF216, CAPNS2,
ARPC3, TRAPPC6B, MFAP4, LRCH3, IFT122, CAPN1, CPNE5, TLN2, EIF3CL, NAA16, RABL6, PPP6R3, STIP1, ENO3, ZNF263, PHKA1, PARD6B, CLNS1A, BFSP2, VPS11, TMEM258, IMPDH2, KCMF1, RPL23, CCDC117,
PRR12, DYNC1I2, MSI2, EIF4G1, ZFYVE9, AKAP10, NUMB, MVP, FAT4, DNAJB9, ARHGEF7, RHOA, NCK1, PRPSAP1, OSBP2, BCAS4, TYK2, CALCOCO1, USP9X, FGF13, TOM1, SNAP91, LSG1, ACOD1, CRYAB,
BCAR1, CNOT9, CCT8, INTS10, WDR59, STAT5A, CCT6B, HIP1, PSME1, LARS1, DCTN3, TWF1, RABEP1, ZC3HAV1, DAB2, PRRC2B, ZC3H7A, PUSL1, ITCH, WDR6, RC3H2, HOMER2, RPAP3, WASHC1

Gene list: No annotation - 1
